GO term: sensory perception of sound
Species: Rattus norvegicus
Database: Gene Ontology annotations
Description: The series of events required for an organism to receive an auditory stimulus, convert it to a molecular signal, and recognize and characterize the signal. Sonic stimuli are detected in the form of vibrations and are processed to form a sound.
Identifier: GO:0007605
Synonyms: hearing; perception of sound
Parent terms: is a sensory perception of mechanical stimulus
Child terms with annotated genes: detection of mechanical stimulus involved in sensory perception of sound (22); vibrational conductance of sound to the inner ear (2)
Aspect: biological process
Evidence codes: IBA biological aspect of ancestor; IEA electronic annotation; ISO sequence orthology; ISS sequence or structural similarity

Genes annotated directly (25):
- Adgrv1 (adhesion G protein-coupled receptor V1): acts upstream of or within, ISO | involved in, IBA; IEA; ISO
- Ankrd24 (ankyrin repeat domain 24): involved in, IBA; ISO
- Atp2b2 (ATPase plasma membrane Ca2+ transporting 2): acts upstream of or within, ISO | involved in, ISS; ISO
- Ceacam16 (CEA cell adhesion molecule 16, tectorial membrane component): acts upstream of or within, ISO | involved in, ISS; IBA; IEA; ISO
- Clic5 (CLIC family member 5): acts upstream of or within, ISO | involved in, ISS; ISO
- Clrn1 (clarin 1): acts upstream of or within, ISO | involved in, IBA; IEA; ISO
- Clrn3 (clarin 3): involved in, IEA
- Col11a2 (collagen type XI alpha 2 chain): acts upstream of or within, ISO | involved in, IBA; IEA; ISO
- Dcdc2a (doublecortin domain containing 2a): involved in, ISS; IEA; ISO
- Grxcr2 (glutaredoxin and cysteine rich domain containing 2): acts upstream of or within, ISO | involved in, IEA; IBA
- Homer2 (homer scaffold protein 2): involved in, ISS; IBA; ISO
- Loxhd1 (lipoxygenase homology PLAT domains 1): acts upstream of or within, ISO | involved in, IBA; ISO
- Mir762 (microRNA 762): involved in, IEA
- Myo1a (myosin IA): involved in, ISS; IBA; ISO
- Myo3a (myosin IIIA): acts upstream of or within, ISO | involved in, IBA; IEA; ISO
- Otos (otospiralin): acts upstream of or within, ISO | involved in, IEA; IBA
- Pjvk (pejvakin): acts upstream of or within, ISO | involved in, IBA; ISO
- Ripor2 (RHO family interacting cell polarization regulator 2): acts upstream of or within, ISO | involved in, ISS; ISO
- Scarb2 (scavenger receptor class B, member 2): acts upstream of or within positive effect, ISO
- Sod1 (superoxide dismutase 1): acts upstream of or within, ISO | involved in, ISS
- Tecta (tectorin alpha): involved in, IEA
- Tprn (taperin): acts upstream of or within, ISO | involved in, ISS; IBA; IEA; ISO
- Ush1c (USH1 protein network component harmonin): acts upstream of or within, ISO | involved in, IBA; IEA; ISO
- Ush1g (USH1 protein network component sans): acts upstream of or within, ISO | involved in, IEA; IBA; ISO
- Whrn (whirlin): acts upstream of or within, ISO | involved in, IBA; ISO

Genes annotated directly: involved in, ISO (23):
- Serpinb6a (serpin family B member 6A)
- Col2a1 (collagen type II alpha 1 chain)
- Npr2 (natriuretic peptide receptor 2)
- Hoxa1 (homeobox A1)
- Grm7 (glutamate metabotropic receptor 7)
- Crym (crystallin, mu)
- Atp8b1 (ATPase phospholipid transporting 8B1)
- Ikzf2 (IKAROS family zinc finger 2)
- Eps8l2 (EPS8 signaling adaptor L2)
- Tbl1x (transducin (beta)-like 1 X-linked)
- Col11a1 (collagen type XI alpha 1 chain)
- Grap (GRB2-related adaptor protein)
- Ush2a (usherin)
- P2rx2 (purinergic receptor P2X 2)
- Cabp2 (calcium binding protein 2)
- Birc5 (baculoviral IAP repeat-containing 5)
- Snai2 (snail family transcriptional repressor 2)
- Ror1 (receptor tyrosine kinase-like orphan receptor 1)
- Tmem63b (transmembrane protein 63B)
- Spns2 (SPNS lysolipid transporter 2, sphingosine-1-phosphate)
- Enpp1 (ectonucleotide pyrophosphatase/phosphodiesterase 1)
- Slc4a7 (solute carrier family 4 member 7)
- Kcnq1 (potassium voltage-gated channel subfamily Q member 1)

Genes annotated directly: acts upstream of or within, ISO (160):
Mir301a, Gjb6, Mir31, Kcnma1, Map1a, Mir671, Mirlet7c-2, Mir30b, Sptbn4, Mir182, Marveld2, Chrnb2, Mir183, Ndufs4, Mir361, Mir181d, Mirlet7d, Mir16-2, Kcnq4, Sobp, Eya4, Ccdc154, Mir487b, Mir93, Mir20a,
Tub, Cntn5, Fzd4, Nherf1, Mir193b, Mir532, Fam107b, Mir195, Cdkn2d, Gpx1, Pgap1, Mir326, Mir200b, Mirlet7g, Aqp4, Tbx1, Casp3, Mir107, Scn8a, Ddit3, Mir22, Mir199a2, Epyc, Mir24-2, Mir152,
Mir29a, Mbp, Mir497, Hexa, Mir711, Mir542-3, Mir205, Myo6, Minar2, Cdkn1b, Mir24-1, Mir27b, Mir30d, Mir130a, Spry2, Mir148b, Hpn, Mir542-2, Mir542, Fgfr1, Nherf2, Mir146b, Mir676, Tmtc4, Mir770,
Six1, Get1, Pou3f4, Mir34c, Alms1, Kiaa0319, Mir222, Mir29b-3, Mir206, Sox2, Mir100, Psap, Mir296, Mir200c, Mir181c, Kcnq2, Coch, Axin1, Mir451a, Otog, Ccdc50, Mir331, Mirlet7a-2, Kcnq3, Mir125b2,
Mir151, Mir383, Mir203, Mir23b, Elmod3, Mir221, Mir29b2, Mir106a, Mir130b, Mir200a, Mir322, Otogl, Mir345, Mir652, Mir99b, Mir28, Mir141, Tmie, Srrm4, Triobp, Chd7, Hexb, Mir34a, Mir429, Mir409,
Mir96, Otoa, Rpl38, Mir23a, Mir106b, Pou4f3, Mir140, Nav2, Cdh1, Tbx18, Mir25, Mir322-2, Pkhd1l1, Thrb, Diaph3, Pomgnt1, Asic2, Slc1a3, Mir92a2, Mir181a2, Mir17, Barhl1, Mir146a, Mirlet7a1, Mir92a1,
Mir181a-1, Large1, Mir29b1, Tjp1, Pou4f2, Mir148a, Gjc3, Mir20b, Mir298, Mir125b1

Genes annotated directly: involved in, ISS; ISO (4):
- Slc52a3 (solute carrier family 52 member 3)
- Tfap2a (transcription factor AP-2 alpha)
- Lrp2 (LDL receptor related protein 2)
- Stx4 (syntaxin 4)

Genes annotated directly: involved in, IEA; ISO (9):
- Bsnd (barttin CLCNK type accessory subunit beta)
- Cdc14a (cell division cycle 14A)
- Cemip (cell migration inducing hyaluronidase 1)
- Wfs1 (wolframin ER transmembrane glycoprotein)
- Myh1 (myosin heavy chain 1)
- Atp6v0a4 (ATPase H+ transporting V0 subunit a4)
- Nipbl (NIPBL, cohesin loading factor)
- Col1a1 (collagen type I alpha 1 chain)
- Myh14 (myosin heavy chain 14)

Genes annotated directly: involved in, IBA (5):
Myo7b, Otof, Lhfpl4, Cabp4, Pdzd7

Genes annotated directly: acts upstream of or within, ISO | involved in, IBA (4):
Lrig2 Usp53 Lhfpl5 Lrig1

Genes annotated directly: involved in, IBA; IEA; ISO (4):
- Tmprss3 (transmembrane serine protease 3)
- Myo3b (myosin IIIB)
- Espnl (espin-like)
- Slc26a5 (solute carrier family 26 member 5)

Genes annotated directly: acts upstream of or within, ISO | involved in, ISO (4):
- Atp6v1b1 (ATPase H+ transporting V1 subunit B1)
- Cacna1d (calcium voltage-gated channel subunit alpha1 D)
- Cdh23 (cadherin-related 23)
- Fbxo11 (F-box protein 11)

Genes annotated directly: acts upstream of or within, ISO | involved in, IEA (4):
- Mir455 (microRNA 455)
- Myo15a (myosin XVA)
- Mir324 (microRNA 324)
- Mir342 (microRNA 342)

Genes annotated directly: acts upstream of or within, ISO | involved in, IEA; ISO (5):
Clrn2 Grxcr1 Myo7a Pcdh15 Tspear

Shown not to apply (3):
- Atp6v1b1 : involved in, ISO
- Kcnma1 : acts upstream of or within, ISO
- Sod2 (superoxide dismutase 2): acts upstream of or within, ISO

Further genes annotated to more specific terms (11):
- Ptprq (protein tyrosine phosphatase, receptor type, Q)
- Chrna10 (cholinergic receptor nicotinic alpha 10 subunit)
- Kit (KIT proto-oncogene receptor tyrosine kinase)
- Chrna9 (cholinergic receptor nicotinic alpha 9 subunit)
- Rest (RE1-silencing transcription factor)
- Tmc2 (transmembrane channel-like 2)
- Myc (MYC proto-oncogene, bHLH transcription factor)
- Strc (stereocilin)
- Mkks (MKKS centrosomal shuttling protein)
- Slc12a2 (solute carrier family 12 member 2)
- Tmc1 (transmembrane channel-like 1)
